# sinonasal undifferentiated carcinoma

Organism: Xenopus laevis
Source: Alliance of Genome Resources disease annotations
Evidence codes: IEA electronic annotation

A nasal cavity carcinoma that arises from the sinonasal tract and that is characterized by the presence of small to medium size malignant cells.

Associated genes (2):
- smarcb1.L (SWI/SNF related BAF chromatin remodeling complex subunit B1 L homeolog): marker via orthology, IEA based on SMARCB1 (Hsa)
- smarcb1.S (SWI/SNF related BAF chromatin remodeling complex subunit B1 S homeolog): marker via orthology, IEA based on SMARCB1 (Hsa)

Identifier: DOID:0080799
Parent terms: is a paranasal sinus cancer; is a nasal cavity carcinoma
